Factor: ZNF513 (zinc finger protein 513)
Species: Homo sapiens
Database: GTRD 20.06
Method: at least one ChIP-seq meta-cluster of the factor in the promoter, -1000 to +100 bp from the transcription start site

Bound genes (865):
AARSD1 ABCB9 ABCC8 ABI2 ABR AC006435.3 AC007193.2 AC008115.1 AC008735.4 AC010980.1 AC010997.3 AC011445.2 AC012506.2 AC015802.5 AC018553.2 AC018695.2 AC022144.1 AC022382.1 AC022784.3 AC027801.3 AC074286.1 AC078880.1 AC084824.5 AC104564.4 AC108142.1
AC112236.2 AC113398.2 AC116021.1 AC118553.1 AC121338.2 AC231533.1 AC243830.2 ACOXL ACTB ACVR1 AD000671.3 ADAMTS9 ADH5P2 ADORA1 AEBP2 AGAP3 AK7 AKT1S1 AL033539.1 AL035691.1 AL117190.2 AL117378.2 AL121985.1 AL136099.1 AL157904.1
AL158151.3 AL160411.1 AL355075.3 AL357078.2 AL512380.2 AL627171.1 ALG13 ALG5 ALMS1 AMMECR1 ANAPC15 ANKHD1 ANKLE2 ANKRD13B ANKRD17 ANKRD17-DT ANP32E AP001178.3 AP001970.1 AP003419.2 AP005329.3 AP2A1 ARHGEF1 ARHGEF17-AS1 ARID1B
ARID3A ARID4B ARIH2 ARL6IP4 ASAP1 ASH2L ATAD2 ATG101 ATP13A1 ATP1B1 ATP2B4 ATP5MC2 ATPAF1 ATRX ATXN1 ATXN10 ATXN7 B4GALT1 B4GALT6 BARHL2 BAZ1A-AS1 BAZ2B BBIP1 BBX BCL11A
BCO2 BCOR BICRA BICRA-AS2 BMI1 BMP7 BOC BPTF BRWD1 BX323046.1 C1orf21-DT C1QL4 C1QTNF2 C2 C22orf15 C3 C8orf44 CABLES1 CACNA1D CACNB4 CACNG5 CALHM2 CALR CAND1 CAPN12
CARF CARHSP1 CARMIL1 CBLN3 CCDC66 CCDC97 CCNC CCNI CCT6B CD6 CDC123 CDC14A CDC42SE1 CDC73 CDK18 CDT1 CELF2 CEMIP2 CEP135 CERS6 CFAP418 CHAF1A CHCHD7 CHD3 CHD4
CHD9NB CHIC1 CHST3 CIZ1 CKB CLDND2 CLIC4 CLPB CNIH3 CNIH4 CNOT3 CNOT4 CNR1 COL13A1 CORO1A COX4I1 COX6B1P7 CP CPEB4 CREBRF CRTC1 CSK CT75 CTBP2 CUL4B
CXCL16 CYFIP1 DACT3-AS1 DAXX DBNDD2 DCAF13 DCLK1 DCTN4 DDI2 DDX41 DGKA DIPK2A DKK2 DLC1 DLK2 DLX1 DLX5 DNAJC6 DNMT1 DPAGT1 DPY19L3 DST DUSP16 DUTP7 DYRK2
E2F5 ECD ECE1 EFHD2 EGR3 EIF3D EIF5 EIF6 EMC3 EMC8 EME2 EMX2 EMX2OS ENC1 ENSG00000130703 ENSG00000145391 ENSG00000177822 ENSG00000180385 ENSG00000205534 ENSG00000213297 ENSG00000223799 ENSG00000224311 ENSG00000225173 ENSG00000225422 ENSG00000225850
ENSG00000228095 ENSG00000228144 ENSG00000229931 ENSG00000230021 ENSG00000230863 ENSG00000232096 ENSG00000232104 ENSG00000245261 ENSG00000245526 ENSG00000247699 ENSG00000248775 ENSG00000248926 ENSG00000249669 ENSG00000249773 ENSG00000250519 ENSG00000250666 ENSG00000254042 ENSG00000254111 ENSG00000254635 ENSG00000255339 ENSG00000255568 ENSG00000256248 ENSG00000258101 ENSG00000259572 ENSG00000260352
ENSG00000260493 ENSG00000260742 ENSG00000263963 ENSG00000264545 ENSG00000267179 ENSG00000267604 ENSG00000267689 ENSG00000269403 ENSG00000270024 ENSG00000270330 ENSG00000270419 ENSG00000270775 ENSG00000273015 ENSG00000273472 ENSG00000274020 ENSG00000277957 ENSG00000279393 ENSG00000280097 ENSG00000282527 ENSG00000283151 ENSG00000283233 ENTPD4 EP300 EPCIP-AS1 EPHX2
ERC2 ERG ERICH6 ERICH6-AS1 ETS2 EXOSC8 FAM13A FAM149B1 FAM167A FAM193B FAM43A FAXC FAXDC2 FBRS FBXO11 FBXO41 FEM1B FEZF1 FEZF1-AS1 FGD4 FGD5-AS1 FGF5 FGFR4 FGGY FLT1
FMC1 FMC1-LUC7L2 FOSL2 FOXB1 FOXF1 FRMD4B FTSJ3 FZD2 G0S2 GABARAP GABARAPL1 GABPB2 GALE GALNT6 GALNT7 GALNT7-DT GATA6 GATA6-AS1 GBA1 GCLC GCNT1 GDAP1 GEMIN6 GFRA1 GGPS1
GIPR GLDC GLI3 GNAS GNG12 GNG12-AS1 GNL1 GOLGB1 GOSR1 GRK3 GRK3-AS1 GTF2I GTF3C6 GVQW3 GYS1 GZF1 H3-3B HAX1 HDAC5 HDDC2 HDGF HELB HEXIM1 HGSNAT HK1
HKDC1 HLA-F HNRNPLL HNRNPU HOXA5 HOXB-AS1 HOXB-AS3 HOXB2 HS3ST5 HSD11B1-AS1 HUNK IGF2BP3 IKZF2 IL10RB IL18R1 IL21R ILF3 ILF3-DT INO80 INPP4B INSYN2A INTS3 IPO8 IRF2 IRF2-DT
IRX3 IRX5 ISM1 ITGA3 ITPR1 ITPR1-DT ITPRID2 JAK2 JARID2 JARID2-AS1 JMJD4 JPH1 KCNB1 KCNE2 KCNMA1 KCTD15 KCTD3 KDM2A KHNYN KIAA0319L KIAA1755 KIF21A KMT5B KPNB1 KPNB1-DT
KRI1 KRTCAP2 KSR2 LAMTOR4 LCP2 LDB1 LEKR1 LGI4 LHX2 LHX4 LIG4 LILRB3 LIN37 LIN7B LINC-PINT LINC00987 LINC01003 LINC01089 LINC01145 LINC01411 LINC01605 LINC01762 LINC01844 LINC02093 LMO4
LNP1 LOC100506235 LOC101929269 LOC101929756 LOC102723708 LOC105372969 LOC112268270 LOC115308161 LOC124900193 LOC124903852 LPP LRRC49 LRRC8B LSM3 LTBP3 MACROH2A2 MAD1L1 MAML3 MAN1A2 MANF MAP1B MAP2K2 MAP2K4P1 MAP2K5 MAP2K5-DT
MAP3K9 MARF1 MARK1 MCMBP MCTP1 MDFIC ME1 MED13L MEF2C MEF2C-AS1 MEF2C-AS2 MEIS2 MFSD11 MICAL3 MICALL1 MIER1 MIR124-1HG MIR1244-2 MIR1244-3 MIR1244-4 MIR3187 MIR4710 MIR615 MIR6784 MIR9-1HG
MRPL20 MRPS34 MSRB3 MT-RNR1 MT-TF MTAP MTCO3P12 MTERF4 MTF2 MTND5P11 MTPN MYL12A MYO5A MYOCD NANOS1 NAP1L1 NAP1L5 NAV2 NCAPG2 NCDN NCOA2 NCOA7 NCOR2 NDUFB8 NDUFC2
NDUFC2-KCTD14 NDUFS7 NEDD4 NELFE NEO1 NEUROG2-AS1 NEXN NFE2L1 NFIB NHERF2 NIPBL NKILA NKX6-1 NOG NOL4L NPAS1 NPDC1 NPM1 NPM2 NR2C2 NR2F2 NRDC NREP NRL NTN1
NUCLEOLIN NUDT5 NUS1 OSBPL10 OVOL2 P2RX5 P2RX5-TAX1BP3 PABIR2 PABIR3 PAFAH2 PALS2 PARP8 PAX6 PAXBP1 PBX1 PBX2 PCDH10-DT PCGF2 PCM1 PDS5A PDXK PDZD7 PEX6 PFKM PHF12
PHF21A PHF23 PHF3 PHGDH PHIP PICART1 PIK3R5 PIP4K2A PIPOX PKD2 PLA2G6 PLCD3 PLCH2 PLEKHA5 PLEKHG1 PLEKHG3 PLEKHH2 PLOD1 PLPP3 PMEPA1 PNKP POLD4 POLI POLR3K PPM1F
PPP1R15A PPP1R18 PPP1R3B PPP1R3F PPRC1 PRCD PRDM16 PRDM16-DT PRKCSH PROCA1 PRR3 PRR5L PRSS16 PSIP1 PSMA1 PSME2 PSMG1 PTENP1 PTENP1-AS PTGES3L PTGES3L-AARSD1 PTGFRN PTPN4 PTPRD PTPRD-AS1
PURA PUS7 PYM1 QKI QSOX1 R3HCC1 RAB35 RAB35-AS1 RAB4A RAB4A-AS1 RAB6B RAB8A RABGAP1L-DT RAI1 RALA RAP1A RAP1GAP2 RAPGEF2 RARA RBBP4 RBBP5 RBFOX3 RBL1 RBM25 RBM3
RBMS1 RBPMS RBPMS-AS1 RC3H1 RC3H1-DT RC3H2 RCOR1 RCOR3 RFX7 RGL2 RGS10 RGS16 RGS9 RHOF RIMS1 RN7SL468P RN7SL494P RNA5SP150 RND1 RNF182 RNF217 RNF217-AS1 RNF225 RNF31 RNU1-8P
RNU4-13P ROSSALIND RPL11 RPL39 RPRD1B RPS10P11 RPS25 RREB1 RTN1 RTN4 RUNDC1 RUVBL2 SAE1 SAMD4A SAMD4B SAP30BP SATB1 SATB2 SATB2-AS1 SCARA3 SCRIB SCUBE3 SDC3 SEC23IP SEC24B
SEC24B-AS1 SEMA3A SEMA4D SERTAD2 SETD1B SETP6 SFSWAP SFXN2 SGK1 SH3BP5 SH3RF1 SHANK1 SHC4 SHOC2 SHOX2 SIRT1 SKIC2 SLC12A2 SLC12A2-DT SLC12A5-AS1 SLC22A17 SLC22A23 SLC25A32 SLC25A45 SLC29A3
SLC35A3 SLC35B3 SLC4A8 SMAP2 SMARCA5 SMARCD1 SMCHD1 SMG1 SMG1P3 SMG8 SMG9 SMIM7 SNAP47 SNCA SNORA30 SNORD82 SNRNP25 SNX15 SNX27 SOWAHD SP3 SPG21 SPRY2 SPRYD3 SPRYD7
SRC SRCAP SRPK2 SRRM2 SRSF2 SRSF3 SRSF7 ST13 ST3GAL1 ST8SIA2 STAC3 STC2 STMN3 STOML1 STON1 STRBP STT3B SUPT6H SYDE2 TAB2 TAOK2 TAPBP TBC1D1 TBC1D9 TCAM1P
TCAP TCF4 TENM3 TENM4 TERF1 TEX38 TEX9 TFAP2A TFDP1 THAP10 THAP12 THEMIS2 THSD7B TIAL1 TIMM44 TLE5 TM9SF3 TMBIM4 TMEM132B TMEM164 TMEM177 TMEM232 TMEM38A TOP3B TP53TG5
TPM4 TPR TRAPPC4 TRAV12-2 TRIM44 TRIM46 TRIP6 TRPC1 TRUB1 TSC22D1 TSC22D1-AS1 TSC22D4 TSLIG1 TSPAN4 TSPYL2 TTBK2 TTC5 TTI1 TTL TTLL3 TUBA1C TXNIP TXNL1 TYMS UBE2E1
UBE2L3 UBE2Q1 UBE4B UBR4 UBR5 UBTF UPP2 URI1 USP22 USP27X USP27X-DT USP34 VAV2 VCPIP1 VGLL4 VNN2 VPS25 VWA7 WAC WDFY3 WDFY3-AS2 WDR12 WDR25 WDR26 WDTC1
WEE1 WFDC21P WHR1 WIF1 WLS WWTR1 WWTR1-AS1 XPC XPNPEP2 XPO1 XPR1 XRCC1 YAP1 YAP1-DT YWHAB Y_RNA ZBTB24 ZBTB45 ZBTB48 ZC3H4 ZDHHC14 ZFHX2 ZIC2 ZKSCAN2 ZMYM2
ZNF148 ZNF385C ZNF444 ZNF503-AS1 ZNF521 ZNF625 ZNF687 ZNF700 ZNF703 ZNF704 ZNF713 ZNF771 ZNF81 ZNF830 ZNF860
